epithelial cilium movement involved in extracellular fluid movement
Homo sapiens, Gene Ontology annotations

The directed, self-propelled movement of cilia of epithelial cells. Depending on the type of cell, there may be one or many cilia per cell. This movement is usually coordinated between many epithelial cells, and serves to move extracellular fluid.

Identifier: GO:0003351
Parent terms: is a cilium movement; is a extracellular transport; is a microtubule-based transport
Child terms with annotated genes: epithelial cilium movement involved in determination of left/right asymmetry (10); cerebrospinal fluid circulation (3); mucociliary clearance (2)
Aspect: biological process
Evidence codes: IBA biological aspect of ancestor; IC inferred by curator; IMP mutant phenotype; ISS sequence or structural similarity; NAS non-traceable author statement

Genes annotated directly (7):
- ROPN1L (rhophilin associated tail protein 1 like): involved in, IC PMID:18421703
- CABYR (calcium binding tyrosine phosphorylation regulated): involved in, NAS PMID:18421703
- SPEF2 (sperm flagellar and cilia associated 2): acts upstream of or within, ISS
- DNAAF11 (dynein axonemal assembly factor 11): acts upstream of or within, ISS
- ADCY10 (adenylate cyclase 10): involved in, IMP PMID:17591988
- CCDC40 (coiled-coil domain 40 molecular ruler complex subunit): involved in, IMP (occurs in nasal cavity) PMID:21131974
- SPA17 (sperm autoantigenic protein 17): involved in, NAS PMID:18421703

Genes annotated directly: involved in, IBA (4):
- SPAG17 (sperm associated antigen 17)
- DNAAF19 (dynein axonemal assembly factor 19)
- DNAAF4 (dynein axonemal assembly factor 4)
- DNAAF2 (dynein axonemal assembly factor 2)

Further genes annotated to more specific terms (10):
- DNAAF1 (dynein axonemal assembly factor 1)
- CFAP53 (cilia and flagella associated protein 53)
- OFD1 (OFD1 centriole and centriolar satellite protein)
- CCDC39 (coiled-coil domain 39 molecular ruler complex subunit)
- NPHP3 (nephrocystin 3)
- NEK10 (NIMA related kinase 10)
- AQP4 (aquaporin 4)
- NHERF1 (NHERF family PDZ scaffold protein 1)
- ODAD4 (outer dynein arm docking complex subunit 4)
- RFX3 (regulatory factor X3)
